Organism: Homo sapiens
Source: miEAA, miRTarBase mature

microRNAs (19):
hsa-miR-4494 hsa-miR-193b-3p hsa-miR-6792-3p hsa-miR-4429 hsa-miR-483-3p hsa-miR-4691-5p hsa-miR-320b hsa-miR-9-3p hsa-miR-4738-3p hsa-miR-320d hsa-miR-5582-5p hsa-miR-320c hsa-miR-320a-3p hsa-miR-6794-3p hsa-miR-10a-5p hsa-miR-136-5p hsa-miR-4680-5p hsa-miR-499b-5p hsa-miR-510-3p

microRNA set: C2CD2
